# non-membrane spanning protein tyrosine phosphatase activity

Organism: Rattus norvegicus
Source: Gene Ontology annotations
Aspect: molecular function
Evidence codes: IBA biological aspect of ancestor; IDA direct assay; IEA electronic annotation; ISO sequence orthology; ISS sequence or structural similarity

Catalysis of the reaction: non-membrane spanning protein tyrosine phosphate + H2O = non-membrane spanning protein tyrosine + phosphate.

Genes annotated directly (10):
- Acp1 (acid phosphatase 1): enables, IEA
- Dusp22 (dual specificity phosphatase 22): enables, ISO
- Ptpn1 (protein tyrosine phosphatase, non-receptor type 1): enables, IBA
- Ptpn11 (protein tyrosine phosphatase, non-receptor type 11): enables, ISS; IBA; ISO
- Ptpn12 (protein tyrosine phosphatase, non-receptor type 12): enables, IEA
- Ptpn18 (protein tyrosine phosphatase, non-receptor type 18): enables, IEA; ISO
- Ptpn2 (protein tyrosine phosphatase, non-receptor type 2): enables, IDA PMID:8534367; IBA
- Ptpn22 (protein tyrosine phosphatase, non-receptor type 22): enables, IEA
- Ptpn4 (protein tyrosine phosphatase, non-receptor type 4): enables, IEA; ISO
- Ptpn6 (protein tyrosine phosphatase, non-receptor type 6): enables, IBA

Identifier: GO:0004726
Parent terms: is a protein tyrosine phosphatase activity
